IgM B cell receptor complex
Canis lupus familiaris, Gene Ontology annotations

An IgM immunoglobulin complex that is present in the plasma membrane of B cells and is composed of two identical immunoglobulin heavy chains of the IgM isotype and two identical immunoglobulin light chains and a signaling subunit, a heterodimer of the Ig-alpha and Ig-beta proteins.

Identifier: GO:0071755
Parent terms: is a B cell receptor complex; is a IgM immunoglobulin complex
Aspect: cellular component
Evidence codes: IEA electronic annotation; ISS sequence or structural similarity

Genes annotated directly (2):
- CD79A (CD79a molecule): part of, IEA; ISS
- CD79B (CD79b molecule): part of, IEA
